TYRO3 (TYRO3 protein tyrosine kinase)
Homo sapiens, KEA3, ARCHS4.coexp library

Content: genes co-expressed with the kinase across public RNA-seq samples

Co-expressed genes (300):
ABCA2 ACBD7 ACSL6 ADAM11 ADAMTS4 ADCY1 ADCY2 ADGRB1 ADGRB2 ADGRL1 AK5 ANKS1B AP4S1 APBA1 APBB1 APLP1 ARHGDIG ARHGEF4 ARHGEF9 ARNT2 ASPA ASPNAT ATCAY ATP1A2 ATP1A3
ATP2B2 ATP2B3 B3GAT1 BRINP1 BRSK1 BRSK2 BSN C1QL2 CA11 CA5A CABP1 CACNA1A CACNB4 CACNG3 CACNG7 CACNG8 CADM2 CADM3 CADM4 CALM3 CALN1 CAMK2A CAMK2B CAMK2N1 CAMKK1
CASKIN1 CCDC122 CDH22 CDKL5 CEND1 CERS1 CHD5 CHN1 CHRM1 CHST1 CHST12 CHST6 CLIP3 CNKSR3 CNTNAP1 CPLX1 CPLX2 CPT1C CREG2 CTNND2 DDN DIRAS1 DIRAS2 DISP2 DLG4
DLGAP1 DLGAP3 DNAJC6 DNM1 DOC2A DOC2B DOCK3 ENHO EPB41L1 FAIM2 FAM131A FAM131B FAM163B FAM221A FBXL16 FBXO44 FRMPD4 FRRS1L GABBR1 GABBR2 GABRD GALNT17 GALNT9 GAS7 GATD1
GNAO1 GPR158 GPRC5B GRIK5 GRIN1 GRIN2C HCAR1 HCN2 HERC2P5 HERC2P8 HNRNPA1P54 HPCAL4 IQSEC3 JPH3 JPH4 KCNA1 KCNA2 KCNB1 KCNC1 KCNJ4 KCNJ9 KCNN1 KCNQ2 KCNS1 KCNT1
KCNV1 KIAA0513 KIF1A KIF3C KIF5A KNDC1 L2HGDH LARGE1 LGI3 LINGO1 LMTK3 LONRF2 LRRC4B LYNX1 MAP1A MAP3K10 MAPK8IP1 MAPK8IP2 MAPT MBP MCF2L MCF2L2 METTL21A MGAT4C MGAT5B
MOBP MPV17L MTURN NAP1L2 NAPB NCDN NCS1 NDRG2 NDRG4 NFASC NGEF NPFFR1 NPTX1 NPTXR NRGN NRXN2 NYAP1 OLFM1 OPA3 OPCML OPHN1 OPRD1 ORC4 ORC6 PACSIN1
PALM PAQR6 PDE2A PDXP PDZD4 PEX26 PEX5L PGBD5 PHF24 PHYHIP PIANP PITPNM3 PKD1 PKD1L2 PLCXD1 PLEKHB1 PLEKHH1 PNMA8A PNMA8B PPFIA3 PPFIA4 PPP2R2C PRKAR1B PRKCG PRRT1
PRRT2 PSD RAB11FIP4 RAB3A RAB6B RAPGEF4 RASGRF1 RBFOX1 RBFOX3 REEP2 RGMA RILPL1 RIMS3 RIMS4 RNF112 RNF157 RNFT2 RPH3A RPS6KA5 RUNDC3A SCAI SCAMP5 SCD5 SCN2B SCN3B
SEPTIN3 SEPTIN4 SEPTIN5 SEZ6L2 SFXN5 SH3GL2 SHC3 SHISA9 SLC12A5 SLC17A7 SLC22A17 SLC25A23 SLC35E3 SLC60A1 SLC6A17 SLC6A7 SLC7A14 SLC8A2 SLCO1A2 SMIM10L2A SNAP25 SNAP91 SNCB SNPH SPIRE2
SPTBN2 SPTBN4 SRCIN1 STMN3 STX1B STXBP1 SULT4A1 SV2A SV2B SVOP SYN1 SYN2 SYNGR1 SYNGR3 SYP SYT11 SYT5 TAFA5 TCF23 TLCD2 TLCD3B TMEM130 TMEM151A TMEM151B TMEM59L
TMOD2 TPPP TRIM73 TRMT9B TSLIG3C TSSC2 TTBK1 TTC7B TUBB4A UNC13A UNC5A UNC80 VAMP2 WASF3 WTIP ZBTB8A ZBTB8B ZNF365 ZNF382 ZNF445 ZNF506 ZNF554 ZNF556 ZNF713 ZNF793
